septofimbrial nucleus
Mus musculus, Alliance of Genome Resources curated wild-type expression

Identifier: EMAPA:35767
Parent terms: is a septal nucleus; part of posterior septal complex
Aspect: anatomical structure

Genes expressed here (5):
- Epha5 (Eph receptor A5): (TS28, knock-in reporter) PMID:19326470
- Lsamp (limbic system-associated membrane protein): (TS28, knock-in reporter) PMID:24633737; (TS28, RNA in situ) PMID:24633737
- Rtn4rl1 (reticulon 4 receptor-like 1): (TS28, RNA in situ) PMID:14664809
- Rtn4rl2 (reticulon 4 receptor-like 2): (TS28, RNA in situ) PMID:14664809
- Sv2a (synaptic vesicle glycoprotein 2a): (TS27, immunohistochemistry) PMID:23937191; (TS28, immunohistochemistry) PMID:23937191
